Relations of Homo sapiens ST8SIA5 in curated interaction databases, through Pathway Commons

ST8SIA5 interacts with ABHD12 (BioGRID) [PMID 33961781]; ADAM15 (BioGRID) [PMID 33961781]; ADGRG1 (BioGRID) [PMID 33961781]; APPBP2 (IntAct/BioGRID) [PMID 25416956]; ASIC1 (BioGRID) [PMID 33961781]; ATP6AP2 (BioGRID) [PMID 33961781]; CHID1 (BioGRID) [PMID 33961781]; CHST12 (BioGRID) [PMID 33961781]; CLGN (BioGRID) [PMID 33961781]; CLSTN1 (BioGRID) [PMID 33961781]; CLSTN3 (BioGRID) [PMID 33961781]; CNPY3 (BioGRID) [PMID 33961781]; DNAJC16 (BioGRID) [PMID 33961781]; ECE1 (BioGRID) [PMID 33961781]; ERMP1 (BioGRID) [PMID 33961781]; FKBP14 (BioGRID) [PMID 33961781]; GALNT14 (BioGRID) [PMID 33961781]; GLB1L2 (BioGRID) [PMID 33961781]; GPX8 (BioGRID) [PMID 33961781]; HLA-F (BioGRID) [PMID 33961781]; ITGB5 (BioGRID) [PMID 33961781]; ITPRIP (BioGRID) [PMID 33961781]; KIAA2013 (BioGRID) [PMID 33961781]; KREMEN2 (BioGRID) [PMID 33961781]; LRP5 (BioGRID) [PMID 33961781].
ST8SIA5 interacts with LRP6 (BioGRID) [PMID 33961781]; MAN2A2 (BioGRID) [PMID 33961781]; MR1 (BioGRID) [PMID 33961781]; MST1R (BioGRID) [PMID 33961781]; NLGN2 (BioGRID) [PMID 33961781]; NMU (BioGRID) [PMID 33961781]; NOMO1 (BioGRID) [PMID 33961781]; PIGK (BioGRID) [PMID 33961781]; PLXNA1 (BioGRID) [PMID 33961781]; POGLUT3 (BioGRID) [PMID 33961781]; POMGNT2 (BioGRID) [PMID 33961781]; PON2 (BioGRID) [PMID 33961781]; SELENON (IntAct/BioGRID) [PMID 26186194, 28514442, 33961781]; SGCB (BioGRID) [PMID 33961781]; SIL1 (BioGRID) [PMID 33961781]; SPINT1 (BioGRID) [PMID 33961781]; ST14 (BioGRID) [PMID 33961781]; SUN1 (BioGRID) [PMID 33961781]; TM9SF2 (BioGRID) [PMID 33961781]; TMEM131 (BioGRID) [PMID 33961781]; TMEM132A (BioGRID) [PMID 33961781]; TMX3 (BioGRID) [PMID 33961781]; TRIM67 (BioGRID) [PMID 36215168].